# MBD3 (methyl-CpG binding domain protein 3) (part 2 of 2)

Organism: Homo sapiens
Source: TFLink, small- and large-scale evidence

Targets, continued:
MRPS15, MRPS16, MRPS18A, MRPS18B, MRPS18C, MRPS2, MRPS23, MRPS24, MRPS25, MRPS27, MRPS28, MRPS30, MRPS31, MRPS33, MRPS34, MRPS35, MRPS6, MRRF, MRS2, MS4A14, MS4A7, MSANTD2, MSANTD3, MSANTD4, MSH5,
MSH6, MSI1, MSI2, MSL3, MSLN, MSLNL, MSRA, MSTO1, MSX2, MT-CYB, MT-ND1, MT2A, MTA1, MTA2, MTARC1, MTBP, MTCH1, MTCL1, MTCL2, MTDH, MTERF3, MTERF4, MTF1, MTF2, MTFP1,
MTFR1, MTFR2, MTG2, MTHFD1, MTHFD1L, MTHFD2L, MTHFR, MTHFS, MTIF3, MTMR11, MTMR2, MTMR4, MTO1, MTOR, MTPAP, MTR, MTRFR, MTRR, MTSS1, MTSS2, MTUS1, MTUS2, MTX1, MUC1, MUC12,
MUC17, MUC5B, MUS81, MVB12B, MVD, MVK, MXD3, MXD4, MXI1, MXRA7, MYADM, MYBL2, MYC, MYD88, MYDGF, MYEOV, MYH10, MYH9, MYL11, MYL12A, MYL12B, MYL2, MYL5, MYL6, MYL6B,
MYLIP, MYNN, MYO10, MYO18A, MYO19, MYO1B, MYO1C, MYO1E, MYO5C, MYO6, MYO9B, MYOF, MYORG, MZF1, MZT1, N4BP2L2, N4BP3, NAA15, NAA16, NAA20, NAA25, NAA38, NAA80, NAB2, NABP2,
NACA, NACC1, NACC2, NADK, NADK2, NAE1, NAF1, NAGA, NAGLU, NAIF1, NALCN, NANOS3, NANP, NAP1L1, NAP1L4, NAPB, NAPRT, NARF, NARS1, NARS2, NAT14, NAT16, NATD1, NAV2, NAV3,
NAXE, NBEAL2, NBN, NBPF1, NBPF12, NBPF3, NBR1, NCAPD2, NCAPD3, NCAPG, NCAPG2, NCAPH, NCBP1, NCBP2, NCBP2AS2, NCBP3, NCCRP1, NCEH1, NCKAP1, NCLN, NCOA1, NCOA2, NCOA3, NCOA4, NCOA5,
NCOA6, NCOR2, NCSTN, NDC80, NDFIP2, NDRG2, NDST1, NDST3, NDUFA1, NDUFA12, NDUFA13, NDUFA2, NDUFA3, NDUFA6, NDUFA7, NDUFAF1, NDUFAF2, NDUFAF3, NDUFAF5, NDUFAF6, NDUFAF7, NDUFB1, NDUFB10, NDUFB5, NDUFB7,
NDUFC1, NDUFC2, NDUFC2-KCTD14, NDUFS2, NDUFS3, NDUFS5, NDUFS6, NDUFS7, NDUFV1, NDUFV3, NEBL, NECAB2, NECAB3, NECAP2, NECTIN1, NECTIN2, NECTIN3, NEDD1, NEDD4L, NEDD9, NEIL3, NEK1, NEK2, NEK4, NEK6,
NEK7, NEK8, NEK9, NELFA, NELFB, NELFE, NEMF, NEMP1, NES, NEU1, NEURL1, NEURL1B, NEURL3, NEUROG2, NF2, NFAT5, NFATC1, NFATC2, NFATC4, NFE2L1, NFIC, NFIL3, NFIX, NFKB1, NFKB2,
NFKBIA, NFKBID, NFKBIL1, NFU1, NFX1, NFYA, NFYB, NFYC, NGDN, NGEF, NGF, NGFR, NGLY1, NHEJ1, NHERF1, NHERF2, NHLRC1, NHLRC2, NHLRC3, NHP2, NIBAN1, NIBAN2, NIF3L1, NIM1K, NIN,
NINJ1, NINL, NIPAL2, NIPBL, NIPSNAP2, NIPSNAP3A, NIT1, NKAIN4, NKAPD1, NKIRAS1, NKPD1, NKTR, NKX1-2, NKX3-2, NLGN1, NLGN2, NLK, NLN, NLRP1, NLRP3, NLRX1, NMD3, NME1, NME2, NME3,
NME7, NMNAT1, NMNAT2, NMRAL1, NMT1, NNMT, NOA1, NOAZFP, NOC3L, NOC4L, NOCT, NOG, NOL11, NOL3, NOL4L, NOL6, NOL7, NOLC1, NONO, NOP14, NOP16, NOP53, NOP58, NOP9, NOPCHAP1,
NOSIP, NOTCH1, NOTUM, NOXA1, NOXO1, NPAS1, NPAS3, NPAT, NPC1L1, NPDC1, NPHP4, NPLOC4, NPM1, NPNT, NPPC, NPR1, NPRL2, NPTN, NPW, NQO1, NR1D1, NR1D2, NR1H3, NR2C1, NR2C2,
NR2C2AP, NR2E3, NR2F1, NR2F2, NR2F6, NR3C1, NR4A2, NR4A3, NR6A1, NRARP, NRBF2, NRBP1, NRDE2, NREP, NRF1, NRG2, NRIP1, NRL, NRP1, NRROS, NRXN2, NSD1, NSL1, NSMAF, NSMCE1,
NSMCE4A, NSMF, NSRP1, NSUN4, NT5DC3, NT5M, NTAQ1, NTF4, NTHL1, NTMT1, NTN1, NTNG2, NTRK2, NTSR1, NUAK1, NUAK2, NUB1, NUCKS1, NUDCD1, NUDCD2, NUDCD3, NUDT13, NUDT15, NUDT16, NUDT17,
NUDT19, NUDT2, NUDT22, NUDT3, NUDT6, NUDT8, NUDT9, NUF2, NUFIP2, NUMA1, NUMB, NUP107, NUP153, NUP155, NUP188, NUP210, NUP37, NUP42, NUP54, NUP58, NUP85, NUS1, NUSAP1, NWD1, NXF1,
NXN, NXNL2, NXPE3, NXPH3, NXPH4, NXT2, NYAP1, OARD1, OAS2, OAT, OAZ1, OAZ2, OBSL1, OCEL1, OCIAD1, ODAD1, ODAD3, ODAPH, ODC1, ODR4, OGDH, OGFOD2, OGFOD3, OGFR, OGFRL1,
OGG1, OGT, OLFM2, OLFML2B, OLFML3, OLIG1, OMA1, ONECUT1, OPA1, OPA3, OPN5, OPRD1, OPRL1, ORAI2, ORC1, ORC3, ORC5, OSBPL10, OSBPL2, OSBPL3, OSBPL6, OSBPL7, OSBPL8, OSBPL9, OSCAR,
OSCP1, OSGEP, OSGIN2, OSMR, OSR2, OSTC, OTUB1, OTUB2, OTUD1, OTUD4, OTUD7B, OTULIN, OTX1, OVCA2, OVOL1, OVOL2, OXA1L, OXCT1, OXLD1, OXNAD1, OXR1, OXSM, OXSR1, OXTR, P2RX5,
P2RY2, P2RY6, P4HA1, P4HA2, P4HTM, PABIR3, PABPC1, PABPC4, PACRG, PACS1, PACS2, PACSIN3, PAFAH1B3, PAFAH2, PAGR1, PAH, PAIP2, PAIP2B, PAK4, PALLD, PALM, PALM2AKAP2, PALM3, PAM, PAN2,
PANK1, PANK2, PANK3, PANO1, PANX1, PANX2, PAOX, PAPLN, PAPOLG, PAPSS2, PAQR4, PARD3, PARD3B, PARD6A, PARD6B, PARK7, PARL, PARP1, PARP10, PARP14, PARP2, PARP3, PARPBP, PARS2, PASK,
PATL1, PATL2, PATZ1, PAWR, PAX5, PAXBP1, PAXIP1, PAXX, PBRM1, PBX1, PCBD1, PCBP1, PCBP2, PCBP4, PCCA, PCDH1, PCDH7, PCDH9, PCDHB13, PCED1A, PCED1B, PCF11, PCGF1, PCGF3, PCID2,
PCIF1, PCK2, PCLAF, PCM1, PCNA, PCNP, PCNT, PCNX4, PCOLCE, PCOLCE2, PCSK7, PCYT1A, PCYT2, PDAP1, PDCD10, PDCD11, PDCD1LG2, PDCD5, PDCD6, PDCD6IP, PDCD7, PDCL, PDCL3, PDE11A, PDE12,
PDE2A, PDE4A, PDE4B, PDE4C, PDE8A, PDE9A, PDF, PDGFA, PDGFB, PDGFC, PDGFD, PDHA1, PDHB, PDHX, PDIA2, PDIA4, PDIA6, PDK2, PDK4, PDLIM4, PDLIM7, PDP1, PDS5A, PDSS2, PDXDC1,
PDXK, PDZD8, PDZK1, PEAK1, PEDS1, PEDS1-UBE2V1, PELI1, PEMT, PER1, PER2, PERCC1, PERP, PET100, PET117, PEX1, PEX10, PEX11A, PEX11B, PEX13, PEX19, PEX2, PEX3, PEX39, PEX5, PEX6,
PFAS, PFDN2, PFDN4, PFKFB3, PFKFB4, PFKL, PFKM, PFKP, PFN1, PFN3, PFN4, PGAM1, PGAP3, PGAP4, PGAP6, PGBD1, PGCKA1, PGD, PGGT1B, PGP, PGPEP1, PHACTR4, PHAX, PHC2, PHETA1,
PHF12, PHF13, PHF19, PHF2, PHF20, PHF21A, PHF23, PHF3, PHIP, PHKA2, PHLDA1, PHLDA2, PHLDA3, PHLDB1, PHLDB3, PHOSPHO2, PHPT1, PHYH, PHYHIP, PHYKPL, PI4KB, PICALM, PIERCE1, PIERCE2, PIEZO1,
PIGC, PIGG, PIGK, PIGL, PIGO, PIGP, PIGT, PIGU, PIGW, PIGX, PIGZ, PIH1D1, PIH1D2, PIK3C2A, PIK3C2B, PIK3CA, PIK3IP1, PIK3R1, PIK3R2, PIK3R3, PIKFYVE, PIM1, PIM2, PIM3, PINLYP,
PIP4K2C, PIP5K1A, PIP5K1C, PIP5KL1, PITPNA, PITPNC1, PITPNM1, PITPNM2, PITPNM3, PITRM1, PITX1, PIWIL2, PIWIL4, PKD2, PKM, PKMYT1, PKN1, PKN2, PKNOX1, PKP1, PKP3, PLA2G15, PLA2G4B, PLA2G6, PLAAT5,
PLAC8, PLAC9, PLAT, PLAU, PLAUR, PLCB3, PLCB4, PLCD1, PLCG1, PLCXD2, PLD1, PLD6, PLEC, PLEK2, PLEKHA3, PLEKHA6, PLEKHA7, PLEKHA8, PLEKHB2, PLEKHD1, PLEKHG2, PLEKHG3, PLEKHG4, PLEKHH1, PLEKHH2,
PLEKHH3, PLEKHJ1, PLEKHM1, PLEKHO1, PLEKHO2, PLIN2, PLK2, PLK3, PLOD2, PLPBP, PLPP2, PLS3, PLXDC2, PLXNA2, PLXNA4, PLXNB2, PLXNB3, PLXNC1, PM20D2, PMEPA1, PML, PMPCA, PMPCB, PMVK, PNISR,
PNKD, PNMT, PNN, PNO1, PNP, PNPLA2, PNPLA6, PNPLA7, PNPO, PNRC1, PNRC2, POC1B, POC1B-GALNT4, PODNL1, POFUT2, POFUT3, POGK, POGLUT2, POGZ, POLA2, POLD2, POLD4, POLDIP2, POLDIP3, POLE2,
POLE3, POLE4, POLG, POLM, POLQ, POLR1C, POLR1D, POLR1G, POLR1H, POLR2B, POLR2H, POLR2I, POLR2K, POLR2M, POLR3A, POLR3B, POLR3C, POLR3E, POLR3GL, POM121, POM121C, POP5, POP7, POU2F3, POU3F3,
POU6F1, PPA1, PPARD, PPARGC1B, PPCDC, PPDPF, PPFIA1, PPFIA3, PPFIBP2, PPIA, PPIH, PPIL1, PPIL3, PPIL6, PPIP5K2, PPM1A, PPM1B, PPM1D, PPM1E, PPM1F, PPM1H, PPM1J, PPM1K, PPOX, PPP1CB,
PPP1R10, PPP1R11, PPP1R12A, PPP1R12C, PPP1R13B, PPP1R13L, PPP1R14B, PPP1R15B, PPP1R16A, PPP1R18, PPP1R26, PPP1R35, PPP1R37, PPP1R3D, PPP1R3E, PPP1R7, PPP1R8, PPP1R9B, PPP2R1A, PPP2R2C, PPP2R5A, PPP2R5B, PPP2R5C, PPP2R5D, PPP2R5E,
PPP4C, PPP4R3A, PPP5C, PPP5D1P, PPP6C, PPP6R1, PPP6R3, PPT2, PPTC7, PRADC1, PRAF2, PRAG1, PRCC, PRCD, PRCP, PRDM10, PRDM11, PRDM12, PRDM15, PRDM16, PRDM2, PRDM6, PRDM8, PRDX2, PRDX5,
PRELID1, PRELID2, PRELID3B, PREPL, PREX1, PRICKLE2, PRICKLE3, PRICKLE4, PRIM2, PRKAA1, PRKAB1, PRKACA, PRKAG2, PRKAR1A, PRKAR2B, PRKCA, PRKCD, PRKCE, PRKCG, PRKCH, PRKCSH, PRKD2, PRKDC, PRKRIP1, PRLR,
PRMT2, PRMT5, PRMT9, PRNP, PROCR, PROKR1, PRORP, PROS1, PROSER1, PROSER2, PROSER3, PRP4K, PRPF18, PRPF31, PRPF38A, PRPF4, PRPF40A, PRPF6, PRPF8, PRPS1, PRPSAP1, PRR11, PRR12, PRR13, PRR14,
PRR15, PRR15L, PRR25, PRR3, PRR5L, PRR7, PRRC2A, PRRG2, PRRG4, PRRT1, PRRT1B, PRRT2, PRRT4, PRSS12, PRSS22, PRSS3, PRUNE1, PSAT1, PSCA, PSD, PSD4, PSEN1, PSEN2, PSMA1, PSMA3,
PSMA6, PSMA7, PSMB1, PSMB10, PSMB3, PSMB5, PSMB7, PSMB8, PSMB9, PSMC2, PSMC3IP, PSMC4, PSMD1, PSMD14, PSMD2, PSMD3, PSMD6, PSMD7, PSMD9, PSME4, PSMF1, PSMG1, PSMG3, PSORS1C1, PSPH,
PSTPIP2, PTBP1, PTBP3, PTCD2, PTCH1, PTDSS2, PTEN, PTGER1, PTGER2, PTGES, PTGES2, PTGES3, PTGR1, PTGR2, PTGS2, PTK2, PTK6, PTK7, PTMA, PTMS, PTOV1, PTP4A1, PTPA, PTPDC1, PTPMT1,
PTPN1, PTPN11, PTPN13, PTPN14, PTPN18, PTPN21, PTPN22, PTPN23, PTPN3, PTPN6, PTPN9, PTPRA, PTPRF, PTPRG, PTPRH, PTPRJ, PTPRK, PTPRM, PTPRN2, PTPRS, PTRH1, PTS, PTTG1, PTTG1IP, PUM1,
PUM2, PURA, PURB, PUS1, PUS3, PWP1, PWWP2A, PWWP2B, PXDC1, PXDN, PXMP4, PXN, PXT1, PXYLP1, PYCARD, PYCR1, PYCR2, PYGB, PYGL, PYM1, PYROXD2, PYY, QKI, QNG1, QPCTL,
QRICH1, QRSL1, QSER1, QSOX1, QSOX2, QTGAL, QTRT1, R3HCC1, RAB10, RAB11A, RAB11B, RAB11FIP3, RAB11FIP5, RAB13, RAB14, RAB1A, RAB1B, RAB21, RAB23, RAB24, RAB27B, RAB29, RAB2B, RAB30, RAB31,
RAB33B, RAB34, RAB35, RAB37, RAB3A, RAB3D, RAB3GAP2, RAB3IL1, RAB40B, RAB5IF, RAB6A, RAB7A, RAB8A, RABAC1, RABEPK, RABGGTA, RABGGTB, RABL6, RAC1, RAC3, RACGAP1, RACK1, RAD1, RAD18, RAD51,
RAD51B, RAD51C, RAD52, RAD54B, RAD9A, RAD9B, RAE1, RAET1E, RAF1, RAI1, RAI14, RALB, RALGAPA1, RALGAPB, RAMP1, RAMP3, RANBP1, RANBP10, RANBP9, RAP1A, RAP2B, RAP2C, RAPGEF2, RAPGEF3, RAPGEF5,
RAPGEF6, RAPH1, RARA, RARS1, RARS2, RASA2, RASAL1, RASAL2, RASD2, RASEF, RASGEF1B, RASGEF1C, RASGRF1, RASGRP2, RASGRP3, RASL10A, RASL12, RASSF1, RASSF10, RASSF4, RAVER1, RB1, RBBP4, RBBP5, RBBP6,
RBBP8, RBBP8NL, RBFA, RBKS, RBM12, RBM12B, RBM14, RBM15, RBM15B, RBM17, RBM18, RBM20, RBM25, RBM26, RBM27, RBM28, RBM3, RBM38, RBM4, RBM42, RBM48, RBM4B, RBM5, RBM6, RBM7,
RBM8A, RBMS3, RBMXL1, RBPJ, RBPJL, RBPMS2, RC3H1, RC3H2, RCAN1, RCAN2, RCAN3, RCC1, RCC2, RCHY1, RCN1, RCOR1, RCOR2, RCOR3, RDH11, RDH13, RDH14, RDH5, RECQL, RECQL5, REEP1,
REEP3, REEP4, REG4, RELA, RELT, REPIN1, REPS1, RERE, RESF1, RET, RETSAT, REV1, REV3L, REX1BD, REXO1, REXO2, REXO4, RFC2, RFC4, RFC5, RFFL, RFK, RFTN1, RFWD3, RFX1,
RFX2, RFX3, RFX5, RFXANK, RGCC, RGL1, RGL2, RGMA, RGMB, RGS10, RGS11, RGS14, RGS19, RGS2, RGS20, RGS3, RGS4, RGS5, RGS9, RGS9BP, RHBDF1, RHBG, RHCE, RHEB, RHOA,
RHOB, RHOBTB1, RHOBTB3, RHOC, RHOD, RHOF, RHOG, RHOJ, RHOQ, RHOT1, RIC8A, RIGI, RILP, RILPL1, RILPL2, RIMOC1, RIMS4, RIN1, RIN2, RIN3, RING1, RINT1, RIOK1, RIOK3, RIOX1,
RIPK1, RIPK2, RIPK4, RIPPLY3, RITA1, RLF, RLIG1, RMC1, RMI1, RMND5B, RNASE4, RNASEH2A, RNASEH2C, RND2, RND3, RNF11, RNF113A, RNF115, RNF121, RNF128, RNF13, RNF135, RNF139, RNF141, RNF145,
RNF150, RNF157, RNF166, RNF167, RNF187, RNF19A, RNF20, RNF208, RNF213, RNF214, RNF216, RNF223, RNF224, RNF26, RNF34, RNF38, RNF40, RNF41, RNF44, RNF5, RNF6, RNF7, RNF8, RNFT1, RNFT2,
RNMT, RNPEP, RO60, ROBO3, ROBO4, ROCK2, ROR1, ROR2, RORC, RPA1, RPA2, RPA3, RPAP2, RPF1, RPL10A, RPL11, RPL14, RPL15, RPL17, RPL17-C18orf32, RPL18, RPL18A, RPL19, RPL22, RPL22L1,
RPL23, RPL26, RPL26L1, RPL27, RPL27A, RPL28, RPL29, RPL3, RPL30, RPL31, RPL35A, RPL36, RPL36A, RPL36A-HNRNPH2, RPL36AL, RPL37, RPL37A, RPL38, RPL39L, RPL4, RPL5, RPL6, RPL7A, RPL7L1, RPL8,
RPL9, RPLP0, RPLP1, RPLP2, RPN2, RPP14, RPP25, RPP40, RPRD1B, RPRD2, RPS10, RPS10-NUDT3, RPS14, RPS15, RPS17, RPS18, RPS19, RPS2, RPS20, RPS21, RPS24, RPS25, RPS26, RPS27, RPS28,
RPS29, RPS3, RPS3A, RPS4X, RPS5, RPS6, RPS6KA1, RPS6KA4, RPS6KA5, RPS6KB1, RPS6KB2, RPS7, RPS8, RPS9, RPSA, RPUSD4, RRAGD, RRAS, RRAS2, RRBP1, RRM1, RRM2, RRM2B, RRP1, RRP12,
RRP15, RRP1B, RRP36, RRP9, RRS1, RSAD1, RSBN1, RSBN1L, RSL1D1, RSL24D1, RSPH3, RSRC2, RSU1, RTCA, RTEL1, RTEL1-TNFRSF6B, RTKN, RTL10, RTL9, RTN1, RTN2, RTN3, RTN4, RTN4IP1, RTN4RL1,
RTN4RL2, RTRAF, RTTN, RUBCN, RUBCNL, RUFY1, RUMY1, RUNDC3B, RUNX1, RUNX1T1, RUSC1, RUSC2, RWDD1, RXRB, S100A1, S100A10, S100A11, S100A13, S100A14, S100A16, S100A2, S100A3, S100A4, S100A5, S100PBP,
S1PR2, S1PR3, S1PR5, SAAL1, SAC3D1, SACK1A, SACK1E, SACK1G, SACM1L, SAE1, SALL4, SAMD10, SAMD11, SAMD13, SAMD14, SAMD4A, SAMD4B, SAMD5, SAMM50, SAP130, SAP18, SAP30BP, SAP30L, SAPCD2, SAR1A,
SAR1B, SARAF, SARS2, SART1, SART3, SASS6, SATB1, SAV1, SAXO5, SAYSD1, SBDS, SBK1, SBK2, SBNO2, SC5D, SCAF1, SCAF11, SCAF8, SCAMP1, SCAMP3, SCAMP4, SCAMP5, SCAND1, SCAP, SCAPER,
SCARF1, SCARF2, SCD, SCD5, SCFD1, SCG5, SCGB3A1, SCLT1, SCML1, SCN1B, SCN4B, SCN5A, SCNM1, SCNN1A, SCNN1B, SCNN1D, SCO1, SCO2, SCOC, SCP2, SCRN2, SCUBE3, SCX, SCYL1, SCYL3,
SDC1, SDC2, SDC3, SDCCAG8, SDE2, SDF2L1, SDHAF1, SDHAF4, SDHC, SDK1, SDK2, SDR39U1, SDSL, SEC11A, SEC14L1, SEC14L2, SEC16A, SEC22B, SEC22C, SEC23A, SEC23IP, SEC24B, SEC24D, SEC31A, SEC61B,
SEC61G, SEC62, SECISBP2, SECTM1, SEL1L2, SELENOF, SELENOH, SELENOI, SELENOK, SELENOM, SEMA3B, SEMA3C, SEMA4B, SEMA4C, SEMA4F, SEMA4G, SEMA6A, SEMA6C, SENP3, SENP5, SEPHS1, SEPSECS, SEPTIN1, SEPTIN10, SEPTIN11,
SEPTIN12, SEPTIN5, SEPTIN7, SEPTIN8, SEPTIN9, SERBP1, SERF2, SERINC5, SERPINA3, SERPINB1, SERPINB6, SERPINB8, SERPINE1, SERPINE2, SERPINH1, SERPINI1, SERTAD1, SERTAD2, SERTAD3, SESN1, SESN2, SESN3, SESTD1, SETD1A, SETD1B,
SETD4, SETD6, SETDB1, SETDB2, SETX, SF3A2, SF3A3, SF3B2, SF3B6, SFMBT2, SFN, SFT2D1, SFT2D3, SFXN3, SFXN4, SFXN5, SGCE, SGK3, SGMS1, SGMS2, SGO1, SGO2, SGPP1, SGSH, SGSM2,
SGSM3, SGTA, SH2B1, SH2B3, SH2D4A, SH2D4B, SH2D5, SH2D6, SH2D7, SH3BP1, SH3BP2, SH3BP4, SH3D19, SH3GL1, SH3GLB1, SH3PXD2B, SH3RF2, SH3RF3, SH3TC1, SH3TC2, SHANK2, SHARPIN, SHB, SHC1, SHC2,
SHC3, SHF, SHFL, SHISA2, SHISA4, SHISA5, SHISA7, SHISA9, SHOC1, SHOC2, SHPK, SHQ1, SHROOM2, SIAE, SIAH2, SIDT2, SIKE1, SIL1, SIM2, SIN3B, SIPA1, SIPA1L3, SIRAL1, SIRAL2, SIRT2,
SIRT4, SIRT5, SIRT6, SIRT7, SIVA1, SIX1, SIX2, SIX5, SKA3, SKAP2, SKIC2, SKIC3, SKIDA1, SKIL, SLBP, SLC11A2, SLC12A4, SLC12A5, SLC12A8, SLC12A9, SLC16A10, SLC16A3, SLC16A5, SLC16A6, SLC17A5,
SLC17A9, SLC19A2, SLC1A1, SLC1A4, SLC1A5, SLC22A17, SLC22A23, SLC22A31, SLC22A4, SLC24A1, SLC24A3, SLC25A10, SLC25A19, SLC25A20, SLC25A22, SLC25A23, SLC25A24, SLC25A25, SLC25A27, SLC25A28, SLC25A29, SLC25A3, SLC25A37, SLC25A39, SLC25A40,
SLC25A45, SLC25A48, SLC25A51, SLC26A11, SLC26A5, SLC27A1, SLC27A2, SLC27A4, SLC27A5, SLC2A10, SLC2A4, SLC2A4RG, SLC2A8, SLC30A1, SLC30A5, SLC30A6, SLC30A9, SLC31A1, SLC33A1, SLC33A2, SLC34A3, SLC35A3, SLC35A4, SLC35B1, SLC35C1,
SLC35E1, SLC35E4, SLC35F2, SLC35G2, SLC35G6, SLC36A1, SLC36A4, SLC37A1, SLC37A2, SLC37A3, SLC38A2, SLC38A6, SLC38A9, SLC39A1, SLC39A10, SLC39A3, SLC39A6, SLC39A7, SLC39A8, SLC39A9, SLC3A2, SLC41A2, SLC43A1, SLC43A2, SLC43A3,
SLC44A1, SLC45A3, SLC46A2, SLC46A3, SLC47A1, SLC48A1, SLC49A3, SLC4A1AP, SLC4A3, SLC4A5, SLC4A8, SLC50A1, SLC51A, SLC52A2, SLC5A11, SLC5A3, SLC5A5, SLC5A6, SLC60A1, SLC67A1, SLC6A17, SLC6A6, SLC6A9, SLC75A1, SLC7A11,
SLC7A2, SLC7A5, SLC7A6, SLC7A7, SLC8A3, SLC9A1, SLC9A2, SLC9A6, SLC9D1, SLCO3A1, SLCO4A1, SLF2, SLFN12, SLIT2, SLK, SLMAP, SLU7, SLX4IP, SLX9, SMAD2, SMAD3, SMAD5, SMAD6, SMAD7, SMAGP,
SMARCA2, SMARCA4, SMARCA5, SMARCC2, SMARCD2, SMARCD3, SMC2, SMC3, SMC5, SMG5, SMG6, SMG7, SMG8, SMIM12, SMIM13, SMIM26, SMIM30, SMIM32, SMIM36, SMIM39, SMIM5, SMIM7, SMNDC1, SMTN, SMTNL2,
SMURF1, SMYD4, SMYD5, SNAI1, SNAI3, SNAP47, SNAPC1, SNAPC2, SNCB, SNCG, SNED1, SNF8, SNORC, SNRNP35, SNRNP40, SNRNP48, SNRNP70, SNRPA, SNRPB, SNRPC, SNRPD1, SNRPD2, SNRPD3, SNRPE, SNRPF,
SNRPG, SNX10, SNX11, SNX12, SNX13, SNX15, SNX16, SNX17, SNX19, SNX3, SNX33, SNX5, SNX8, SOAT1, SOBP, SOCS2, SOCS3, SOCS5, SOD1, SOD2, SOHLH1, SON, SORBS1, SORBS3, SORT1,
SOS1, SOS2, SOWAHC, SOX12, SOX13, SOX18, SOX2, SOX6, SOX8, SOX9, SP1, SP140, SP2, SP5, SP7, SPA17, SPAG1, SPAG4, SPAG5, SPAG7, SPAG9, SPANXB1, SPART, SPAST, SPATA1,
SPATA12, SPATA13, SPATA18, SPATA2, SPATA20, SPATA33, SPATC1L, SPATS2, SPC24, SPCS2, SPCS3, SPDEF, SPEF1, SPG7, SPHK1, SPHK2, SPIN2B, SPINDOC, SPINT2, SPIRE2, SPNS1, SPNS2, SPNS3, SPOCK3, SPOP,
SPOUT1, SPPL2A, SPRED1, SPRED2, SPRING, SPRY1, SPRY2, SPRY4, SPRYD3, SPSB2, SPSB4, SPTB, SPTBN1, SPTBN4, SPTBN5, SPTLC1, SPTLC2, SPTSSA, SPTSSB, SQLE, SQSTM1, SRA1, SRC, SRD5A3, SREBF1,
SREBF2, SREK1, SRF, SRFBP1, SRGAP2, SRGAP3, SRI, SRMS, SRP54, SRP68, SRP72, SRPX2, SRRM1, SRRT, SRSF1, SRSF3, SRSF6, SRSF7, SRSF8, SRSF9, SS18, SS18L1, SSBP2, SSBP3, SSBP4,
SSC5D, SSH1, SSH2, SSH3, SSPOP, SSR1, SSR2, SSRP1, SSTR2, SSTR5, SSX2IP, ST3GAL1, ST3GAL3, ST3GAL5, ST6GAL1, ST6GALNAC2, ST6GALNAC4, ST6GALNAC6, ST8SIA4, STAB1, STAC, STAG1, STAG2, STAMBP, STAP2,
STARD10, STARD13, STARD3NL, STARD4, STARD7, STARD9, STAT1, STAT3, STAT5B, STAU1, STC2, STEAP2, STIM2, STIMATE, STIMATE-MUSTN1, STIP1, STK25, STK3, STK39, STK40, STKLD1, STMN3, STOML2, STON1, STON2,
STOX1, STPG1, STPG4, STRA6, STRADA, STRN3, STRN4, STT3A, STT3B, STUB1, STUM, STX10, STX11, STX16, STX16-NPEPL1, STX17, STX18, STX1A, STX3, STX6, STX8, STXBP1, STXBP3, STXBP5, SUB1,
SUCLG1, SUCO, SUDS3, SUGCT, SUGP1, SUGP2, SULF2, SULT2B1, SULT6B1, SUMO3, SUN1, SUN2, SUN3, SUPT16H, SUPT4H1, SUPT7L, SURF4, SUSD1, SUSD4, SUSD5, SV2C, SVIL, SWSAP1, SWT1, SYCE2,
SYCN, SYCP2, SYCP2L, SYDE2, SYK, SYMPK, SYN3, SYNE2, SYNE4, SYNGAP1, SYNGR3, SYNGR4, SYNJ1, SYNJ2, SYNPO2, SYPL1, SYT1, SYT11, SYT12, SYT17, SYT7, SYT8, SYTL1, SYTL2, SYVN1,
SZRD1, TACC2, TACC3, TACO1, TACR1, TACSTD2, TADA3, TAF10, TAF12, TAF13, TAF15, TAF1A, TAF1B, TAF1D, TAF3, TAF4, TAF4B, TAF6, TAF6L, TAFAZZIN, TAGLN2, TAMALIN, TAMM41, TANC1, TANGO2,
TANK, TAOK2, TAP1, TAP2, TARBP2, TARS1, TARS2, TATDN2, TATDN3, TAX1BP1, TBC1D12, TBC1D13, TBC1D16, TBC1D17, TBC1D19, TBC1D2, TBC1D20, TBC1D22B, TBC1D24, TBC1D30, TBC1D5, TBC1D9, TBCB, TBCC, TBCCD1,
TBCD, TBCE, TBCEL, TBCK, TBKBP1, TBL1X, TBL1XR1, TBP, TBPL1, TBR1, TBX2, TBX3, TBX6, TCEA2, TCERG1, TCF19, TCF25, TCF3, TCF7L1, TCFL5, TCHP, TCIRG1, TCOF1, TCP11, TCP11L2,
TCTA, TCTN1, TCTN2, TCTN3, TDG, TDP1, TDRD7, TDRKH, TEAD1, TEAD2, TEAD3, TEAD4, TECPR1, TECPR2, TEDC1, TEFM, TELO2, TENM4, TENT2, TENT4A, TENT5A, TENT5B, TENT5C, TEP1, TERF2,
TERT, TESK1, TET3, TEX14, TEX19, TEX2, TEX22, TEX261, TEX264, TEX38, TEX48, TFAP2A, TFAP2C, TFB2M, TFDP1, TFDP2, TFE3, TFEB, TFF1, TFF3, TFG, TFPI2, TFPT, TG, TGFB1,
TGFB1I1, TGFB2, TGFB3, TGFBI, TGFBR2, TGFBR3L, TGFBRAP1, TGIF1, TGIF2, TGM2, THADA, THAP2, THAP6, THAP7, THAP8, THAP9, THBD, THEM4, THEM6, THNSL1, THOC2, THOC6, THOC7, THRB, THSD4,
THTPA, THUMPD3, THYN1, TIA1, TIAL1, TICAM2, TICRR, TIFA, TIGD4, TIMM10, TIMM17A, TIMM22, TIMM29, TIMM44, TIMM50, TIMM9, TIMP1, TINAGL1, TIPARP, TIPIN, TJP2, TKFC, TKT, TLCD1, TLCD2,
TLCD3A, TLCD3B, TLE3, TLE6, TLK2, TLNRD1, TLR3, TLR4, TM2D1, TM2D3, TM4SF1, TM4SF19, TM4SF4, TM6SF1, TM7SF2, TM9SF1, TM9SF3, TMA16, TMA7, TMBIM1, TMBIM4, TMC4, TMC6, TMC8, TMCC2,
TMCC3, TMCO1, TMCO2, TMCO4, TMED1, TMED2, TMED3, TMED7, TMEFF1, TMEM102, TMEM106B, TMEM116, TMEM120B, TMEM121, TMEM126A, TMEM126B, TMEM127, TMEM128, TMEM132B, TMEM135, TMEM138, TMEM143, TMEM144, TMEM14B, TMEM14C,
TMEM154, TMEM160, TMEM161A, TMEM167B, TMEM17, TMEM170A, TMEM170B, TMEM171, TMEM177, TMEM178B, TMEM179B, TMEM183A, TMEM184B, TMEM184C, TMEM190, TMEM192, TMEM198, TMEM200B, TMEM205, TMEM210, TMEM217, TMEM222, TMEM229B, TMEM230, TMEM234,
TMEM238, TMEM242, TMEM245, TMEM248, TMEM256, TMEM256-PLSCR3, TMEM259, TMEM260, TMEM266, TMEM267, TMEM268, TMEM271, TMEM38A, TMEM41A, TMEM41B, TMEM43, TMEM44, TMEM50B, TMEM51, TMEM53, TMEM59L, TMEM63A, TMEM63B, TMEM64, TMEM65,
TMEM67, TMEM71, TMEM79, TMEM9, TMEM91, TMEM94, TMEM97, TMEM9B, TMF1, TMIGD3, TMOD1, TMOD2, TMOD3, TMPO, TMPPE, TMPRSS13, TMPRSS2, TMPRSS9, TMSB10, TMSB4X, TMTC2, TMTC3, TMUB1, TMX1, TMX2,
TNFAIP1, TNFAIP3, TNFRSF10A, TNFRSF18, TNFRSF21, TNIK, TNIP1, TNIP2, TNK2, TNNC2, TNNI3, TNNT1, TNPO1, TNPO2, TNRC18, TNRC6C, TNS2, TNS3, TNXB, TOB1, TOB2, TOGARAM1, TOM1L2, TOMM34, TOMM40,
TOMM5, TOMM6, TOMM7, TOMM70, TOP2A, TOP2B, TOP3B, TOR1A, TOR1AIP1, TOR1AIP2, TOR1B, TOR2A, TOR3A, TOR4A, TOX2, TOX4, TP53, TP53I13, TP53I3, TP53INP2, TP53RK, TP53TG5, TPCN1, TPD52L1, TPD52L2,
TPGS1, TPGS2, TPI1, TPM1, TPM3, TPM4, TPP2, TPPP3, TPR, TPRG1, TPRKB, TPRN, TPST1, TPST2, TPX2, TRA2B, TRABD2A, TRAC, TRAF2, TRAF3, TRAF3IP2, TRAF4, TRAF7, TRAFD1, TRAJ7,
TRAM2, TRAP1, TRAPPC10, TRAPPC12, TRAPPC14, TRAPPC2, TRAPPC2B, TRAPPC3, TRAPPC4, TRAPPC5, TRAPPC8, TRAPPC9, TRBV13, TRBV30, TRDMT1, TRERF1, TREX1, TRIAP1, TRIB1, TRIB2, TRIB3, TRIM14, TRIM2, TRIM25, TRIM26,
TRIM28, TRIM33, TRIM34, TRIM37, TRIM38, TRIM41, TRIM45, TRIM46, TRIM47, TRIM5, TRIM52, TRIM6, TRIM6-TRIM34, TRIM65, TRIM69, TRIM7, TRIM71, TRIOBP, TRIP10, TRIP12, TRIP4, TRIP6, TRMO, TRMT1, TRMT112,
TRMT13, TRMT1L, TRMT2A, TRMT5, TRMT61A, TRMT61B, TRNAU1AP, TROAP, TRPC4AP, TRPM4, TRPM7, TRPV2, TRPV3, TRPV4, TRRAP, TRUB1, TRUB2, TSACC, TSC22D1, TSEN15, TSEN2, TSEN54, TSG101, TSGA10, TSKU,
TSLIG1, TSLIG3A, TSLIG3B, TSLIG3C, TSNARE1, TSNAX, TSNAX-DISC1, TSNAXIP1, TSPAN1, TSPAN10, TSPAN14, TSPAN15, TSPAN19, TSPAN31, TSPAN4, TSPAN5, TSPAN6, TSR1, TSSC4, TSSK6, TST, TSTD2, TSTD3P, TTC1, TTC13,
TTC16, TTC19, TTC21A, TTC24, TTC3, TTC32, TTC33, TTC39A, TTC4, TTC6, TTC7A, TTC7B, TTC9, TTF2, TTI1, TTI2, TTK, TTL, TTLL1, TTLL11, TTLL4, TTLL5, TTLL9, TTPA, TTYH3,
TUBA1A, TUBA1B, TUBA1C, TUBB2A, TUBB3, TUBB4B, TUBB6, TUBB8, TUBD1, TUBGCP3, TUBGCP5, TUBGCP6, TUFT1, TULP3, TUSC2, TUT1, TVP23B, TXK, TXLNA, TXN, TXNDC11, TXNDC12, TXNDC15, TXNDC17, TXNDC9,
TXNIP, TXNRD1, TXNRD2, TYK2, TYMS, TYSND1, TYW1, TYW2, U2AF2, U2SURP, UACA, UAP1L1, UBA52, UBA6, UBALD1, UBALD2, UBAP1, UBAP2, UBAP2L, UBASH3B, UBB, UBC, UBE2B, UBE2C, UBE2D3,
UBE2D4, UBE2E1, UBE2E3, UBE2F, UBE2F-SCLY, UBE2G2, UBE2I, UBE2K, UBE2L5, UBE2L6, UBE2M, UBE2N, UBE2Q1, UBE2Q2, UBE2R2, UBE2S, UBE2T, UBE2V1, UBE3C, UBFD1, UBL4A, UBL5, UBQLN1, UBQLN4, UBR2,
UBR5, UBR7, UBTD2, UBTF, UBXN1, UBXN2A, UBXN6, UBXN7, UCHL5, UCK2, UCKL1, UCN2, UCP2, UEVLD, UFC1, UFSP1, UGDH, UGP2, UIMC1, ULBP2, ULK1, ULK4, UMAD1, UNC119, UNC13B,
UNC13D, UNC5A, UNC5B, UNC5C, UNC79, UNCX, UNK, UNKL, UPF1, UPK2, UPP1, UQCC1, UQCC2, UQCC5, UQCC6, UQCRH, UQCRQ, URB1, URGCP, UROD, USE1, USF2, USHBP1, USP10, USP15,
USP2, USP22, USP25, USP28, USP3, USP30, USP31, USP35, USP37, USP38, USP39, USP4, USP40, USP42, USP49, USP53, USP54, USP6NL, USP8, USP9X, USPL1, UST, UTF1, UTP11, UTP18,
UTP23, UTP25, UTP3, UTRN, UVSSA, VAMP2, VAMP4, VANGL1, VAPA, VARS1, VARS2, VASH1, VASH2, VASP, VAV2, VAV3, VAX2, VCL, VCP, VCPKMT, VDAC1, VDAC2, VDR, VEGFA, VEGFB,
VEZF1, VEZT, VGLL4, VHL, VILL, VIM, VIPR1, VIPR2, VIRMA, VKORC1, VLDLR, VMA12, VMP1, VPS11, VPS16, VPS25, VPS26B, VPS26C, VPS28, VPS29, VPS33A, VPS36, VPS37B, VPS37C, VPS45,
VPS51, VPS52, VPS53, VPS54, VPS72, VPS8, VPS9D1, VRTN, VSIG10, VSTM2L, VTA1, VWA5B2, VWA7, WARS1, WARS2, WASF1, WASF2, WBP1, WBP1L, WBP2, WBP4, WDCP, WDFY3, WDPCP, WDR1,
WDR20, WDR25, WDR27, WDR31, WDR33, WDR35, WDR37, WDR43, WDR45B, WDR5, WDR53, WDR59, WDR62, WDR70, WDR73, WDR75, WDR77, WDR82, WDR83, WDR83OS, WDR87, WDR89, WDR90, WDR91, WDR93,
WHAMM, WHR1, WIPF1, WIPF2, WIZ, WNK4, WNT1, WNT10B, WNT11, WNT2B, WNT3A, WNT5A, WNT6, WNT9A, WRAP53, WRAP73, WSB1, WSB2, WTAP, WWC2, WWC3, WWOX, WWP1, WWP2, XAB2,
XBP1, XDH, XIAP, XKR9, XPA, XPC, XPNPEP1, XPO1, XPO6, XPOT, XPR1, XRCC3, XRN1, XRRA1, XTBD1, XYLB, XYLT2, YAE1, YAF2, YAP1, YARS1, YBEY, YBX1, YBX2, YEATS4,
YES1, YIF1A, YIF1B, YIPF2, YIPF3, YIPF4, YIPF7, YJU2, YJU2B, YKT6, YLPM1, YME1L1, YOD1, YPEL2, YPEL3, YPEL5, YTHDC2, YTHDF1, YTHDF2, YWHAB, YWHAE, YWHAG, YWHAQ, YWHAZ, YY1,
ZAP70, ZBED11, ZBED8, ZBTB1, ZBTB10, ZBTB11, ZBTB16, ZBTB17, ZBTB20, ZBTB25, ZBTB26, ZBTB34, ZBTB35, ZBTB37, ZBTB38, ZBTB39, ZBTB4, ZBTB40, ZBTB41, ZBTB42, ZBTB43, ZBTB44, ZBTB45, ZBTB46, ZBTB47,
ZBTB5, ZBTB7A, ZBTB7B, ZBTB8A, ZC2HC1C, ZC3H10, ZC3H12A, ZC3H15, ZC3H18, ZC3H4, ZC3H7B, ZC3HAV1, ZCCHC17, ZCCHC2, ZCCHC24, ZCCHC7, ZCWPW2, ZDHHC12, ZDHHC14, ZDHHC16, ZDHHC17, ZDHHC22, ZDHHC24, ZDHHC4, ZER1,
ZFAND3, ZFAND4, ZFAND5, ZFAND6, ZFAT, ZFC3H1, ZFHX2, ZFP1, ZFP36, ZFP36L1, ZFP36L2, ZFP64, ZFPM1, ZFPM2, ZFTA, ZFTRAF1, ZFYVE16, ZFYVE21, ZFYVE26, ZFYVE27, ZFYVE28, ZGPAT, ZGRF1, ZHX1, ZHX1-C8orf76,
ZHX2, ZIC1, ZIC3, ZKSCAN2, ZKSCAN3, ZKSCAN4, ZKSCAN5, ZMIZ1, ZMPSTE24, ZMYM1, ZMYM3, ZMYM6, ZMYND11, ZMYND15, ZMYND19, ZMYND8, ZNF10, ZNF101, ZNF106, ZNF112, ZNF114, ZNF121, ZNF133, ZNF134, ZNF136,
ZNF141, ZNF142, ZNF143, ZNF146, ZNF148, ZNF16, ZNF160, ZNF165, ZNF169, ZNF174, ZNF175, ZNF177, ZNF18, ZNF180, ZNF181, ZNF184, ZNF189, ZNF19, ZNF195, ZNF20, ZNF205, ZNF207, ZNF212, ZNF213, ZNF217,
ZNF219, ZNF221, ZNF222, ZNF226, ZNF227, ZNF23, ZNF230, ZNF232, ZNF234, ZNF239, ZNF24, ZNF248, ZNF25, ZNF250, ZNF251, ZNF253, ZNF254, ZNF260, ZNF263, ZNF274, ZNF276, ZNF277, ZNF28, ZNF280C, ZNF281,
ZNF282, ZNF284, ZNF286A, ZNF296, ZNF3, ZNF311, ZNF318, ZNF320, ZNF322, ZNF324, ZNF324B, ZNF333, ZNF335, ZNF337, ZNF33A, ZNF33B, ZNF34, ZNF343, ZNF350, ZNF354B, ZNF362, ZNF367, ZNF37A, ZNF384, ZNF385A,
ZNF391, ZNF395, ZNF397, ZNF398, ZNF41, ZNF410, ZNF416, ZNF425, ZNF428, ZNF429, ZNF430, ZNF431, ZNF432, ZNF433, ZNF439, ZNF44, ZNF440, ZNF442, ZNF443, ZNF449, ZNF451, ZNF460, ZNF467, ZNF468, ZNF474,
ZNF484, ZNF485, ZNF487, ZNF490, ZNF491, ZNF496, ZNF500, ZNF501, ZNF502, ZNF503, ZNF506, ZNF507, ZNF512, ZNF512B, ZNF516, ZNF517, ZNF519, ZNF521, ZNF524, ZNF526, ZNF527, ZNF529, ZNF530, ZNF543, ZNF544,
ZNF546, ZNF547, ZNF549, ZNF552, ZNF555, ZNF558, ZNF559, ZNF561, ZNF563, ZNF564, ZNF565, ZNF566, ZNF568, ZNF569, ZNF57, ZNF570, ZNF571, ZNF572, ZNF574, ZNF579, ZNF580, ZNF581, ZNF585A, ZNF585B, ZNF587B,
ZNF589, ZNF592, ZNF594, ZNF598, ZNF608, ZNF609, ZNF611, ZNF613, ZNF614, ZNF615, ZNF622, ZNF623, ZNF626, ZNF627, ZNF628, ZNF629, ZNF639, ZNF644, ZNF646, ZNF649, ZNF653, ZNF664, ZNF668, ZNF670, ZNF670-ZNF695,
ZNF674, ZNF678, ZNF681, ZNF687, ZNF689, ZNF69, ZNF691, ZNF692, ZNF697, ZNF7, ZNF703, ZNF704, ZNF708, ZNF709, ZNF710, ZNF714, ZNF717, ZNF721, ZNF738, ZNF740, ZNF746, ZNF749, ZNF75D, ZNF76, ZNF763,
ZNF765, ZNF768, ZNF77, ZNF771, ZNF774, ZNF775, ZNF778, ZNF780A, ZNF782, ZNF783, ZNF785, ZNF787, ZNF79, ZNF791, ZNF792, ZNF799, ZNF8, ZNF808, ZNF81, ZNF813, ZNF821, ZNF827, ZNF829, ZNF83, ZNF837,
ZNF839, ZNF846, ZNF853, ZNF860, ZNF862, ZNF865, ZNF878, ZNF91, ZNF93, ZNFX1, ZNHIT1, ZNHIT2, ZNHIT3, ZNHIT6, ZNRD2, ZNRF1, ZNRF2, ZRANB2, ZSCAN10, ZSCAN18, ZSCAN22, ZSCAN23, ZSCAN25, ZSCAN32, ZSCAN5A,
ZSCAN9, ZSWIM3, ZSWIM4, ZSWIM6, ZSWIM7, ZSWIM8, ZSWIM9, ZWILCH, ZXDC, ZZEF1
